phospholipase C-activating G protein-coupled glutamate receptor signaling pathway
Macaca mulatta, Gene Ontology annotations

A phospholipase C-activating G protein-coupled receptor signaling pathway initiated by glutamate binding to its receptor on the surface of a target cell, and ending with the regulation of a downstream cellular process, e.g. transcription.

Identifier: GO:0007206
Parent terms: is a phospholipase C-activating G protein-coupled receptor signaling pathway; is a G protein-coupled glutamate receptor signaling pathway
Aspect: biological process
Evidence codes: IEA electronic annotation

Genes annotated directly (2):
- GRM1 (glutamate metabotropic receptor 1): involved in, IEA
- GRM5 (glutamate metabotropic receptor 5): involved in, IEA
